Organism: Homo sapiens
Source: Enrichr library Rummagene signatures
Set type: gene sets mined from supplementary tables of open-access papers
Resource: https://rummagene.com/

Labelled down (91):
- AK8 (adenylate kinase 8)
- ANAPC13 (anaphase promoting complex subunit 13)
- ANXA3 (annexin A3)
- ARRDC1 (arrestin domain containing 1)
- ATP5MF (ATP synthase membrane subunit f)
- B4GALT7 (beta-1,4-galactosyltransferase 7)
- B9D2 (B9 domain containing 2)
- BOLA1 (bolA family member 1)
- BTBD8 (BTB domain containing 8)
- CCDC142 (coiled-coil domain containing 142)
- CCDC66 (coiled-coil domain containing 66)
- CCR7 (C-C motif chemokine receptor 7)
- CDKL1 (cyclin dependent kinase like 1)
- CEP72 (centrosomal protein 72)
- CHAC1 (ChaC glutathione specific gamma-glutamylcyclotransferase 1)
- COA4 (cytochrome c oxidase assembly factor 4 homolog)
- COA8 (cytochrome c oxidase assembly factor 8)
- COPS9 (COP9 signalosome subunit 9)
- COQ4 (coenzyme Q4)
- COX4I2 (cytochrome c oxidase subunit 4I2)
- CYP51A1 (cytochrome P450 family 51 subfamily A member 1)
- DNTTIP1 (deoxynucleotidyltransferase terminal interacting protein 1)
- ECH1 (enoyl-CoA hydratase 1)
- EFHB (EF-hand domain family member B)
- EIPR1 (EARP complex and GARP complex interacting protein 1)
- ENDOU (endonuclease, poly(U) specific)
- ERFE (erythroferrone)
- EXOSC7 (exosome component 7)
- FAABTP (fatty acid amide binding transmembrane protein)
- FAM167A (family with sequence similarity 167 member A)
- FOS (Fos proto-oncogene, AP-1 transcription factor subunit)
- GAPDH (glyceraldehyde-3-phosphate dehydrogenase)
- GBGT1 (globoside alpha-1,3-N-acetylgalactosaminyltransferase 1 (FORS blood group))
- GGCT (gamma-glutamylcyclotransferase)
- GNB1L (G protein subunit beta 1 like)
- GNG2 (G protein subunit gamma 2)
- H1-8 (H1.8 linker histone)
- HPCAL1 (hippocalcin like 1)
- HSPB1 (heat shock protein family B (small) member 1)
- IFT20 (intraflagellar transport 20)
- IMP4 (IMP U3 small nucleolar ribonucleoprotein 4)
- IQCB1 (IQ motif containing B1)
- KNG1 (kininogen 1)
- KRT222 (keratin 222)
- LMF1 (lipase maturation factor 1)
- LMO1 (LIM domain only 1)
- MAP6D1 (MAP6 domain containing 1)
- MCAT (malonyl-CoA-acyl carrier protein transacylase)
- MECR (mitochondrial trans-2-enoyl-CoA reductase)
- MRPL2 (mitochondrial ribosomal protein L2)
- MRPL36 (mitochondrial ribosomal protein L36)
- MRPL41 (mitochondrial ribosomal protein L41)
- NDUFA12 (NADH:ubiquinone oxidoreductase subunit A12)
- NDUFS5 (NADH:ubiquinone oxidoreductase subunit S5)
- NRGN (neurogranin)
- NUDT15 (nudix hydrolase 15)
- NUPR1 (nuclear protein 1, transcriptional regulator)
- PDCD2L (programmed cell death 2 like)
- PHLDA2 (pleckstrin homology like domain family A member 2)
- POPDC1 (popeye domain cAMP effector 1)
- PPP1R35 (protein phosphatase 1 regulatory subunit 35)
- PSMB6 (proteasome 20S subunit beta 6)
- RBM17 (RNA binding motif protein 17)
- RDH5 (retinol dehydrogenase 5)
- RNASEH2B (ribonuclease H2 subunit B)
- RPS28 (ribosomal protein S28)
- RPS29 (ribosomal protein S29)
- RWDD2B (RWD domain containing 2B)
- S100G (S100 calcium binding protein G)
- SAT1 (spermidine/spermine N1-acetyltransferase 1)
- SLC25A21 (solute carrier family 25 member 21)
- SLX4 (SLX4 structure-specific endonuclease subunit)
- SQSTM1 (sequestosome 1)
- SYTL1 (synaptotagmin like 1)
- TAF6L (TATA-box binding protein associated factor 6 like)
- TESPA1 (thymocyte expressed, positive selection associated 1)
- TGDS (TDP-glucose 4,6-dehydratase)
- TMEM107 (transmembrane protein 107)
- TMEM81 (transmembrane protein 81)
- TRAPPC1 (trafficking protein particle complex subunit 1)
- TYW2 (tRNA wybutosine-synthesizing protein 2)
- UGT2A1 (UDP glucuronosyltransferase family 2 member A1 complex locus)
- UIMC1 (ubiquitin interaction motif containing 1)
- URAD (ureidoimidazoline (2-oxo-4-hydroxy-4-carboxy-5-) decarboxylase)
- VKORC1 (vitamin K epoxide reductase complex subunit 1)
- WASHC3 (WASH complex subunit 3)
- YIPF2 (Yip1 domain family member 2)
- ZAR1 (zygote arrest 1)
- ZCCHC9 (zinc finger CCHC-type containing 9)
- ZFAT (zinc finger and AT-hook domain containing)
- ZNF414 (zinc finger protein 414)

Gene set: PMC4591011-pone.0138799.s016.xlsx-Sheet1-Genes Down Regulated In SFs Testis
Study: PMC4591011
